# negative regulation of epithelial cell migration

Organism: Drosophila melanogaster
Source: Gene Ontology annotations
Aspect: biological process
Evidence codes: IGI genetic interaction

Any process that stops, prevents, or reduces the frequency, rate or extent of epithelial cell migration.

Genes annotated directly (1):
- Sin3A (Sin3A): involved in, IGI with Csk PMID:22890320

Further genes annotated to more specific terms (2):
CG32066, Ptpmeg

Identifier: GO:0010633
Parent terms: is a regulation of epithelial cell migration; is a negative regulation of cell migration; is a negative regulation of multicellular organismal process
Regulates: negatively regulates epithelial cell migration
Child terms with annotated genes: negative regulation of border follicle cell migration (2)
